# pronucleus

Organism: Homo sapiens
Source: miEAA, miRPathDB GO Cellular component mature

microRNAs (4):
- hsa-miR-154-5p
- hsa-miR-193b-3p
- hsa-miR-22-3p
- hsa-miR-30d-5p
